Organism: Gallus gallus
Source: Gene Ontology annotations
Aspect: biological process
Evidence codes: ISS sequence or structural similarity

Genes annotated directly (1):
- TPST2 (tyrosylprotein sulfotransferase 2): involved in, ISS

GO term: peptidyl-tyrosine sulfation
The sulfation of peptidyl-tyrosine residues to form peptidyl-O4'-sulfo-L-tyrosine.
Identifier: GO:0006478
Synonyms: peptidyl-tyrosine sulphation
Parent terms: is a protein sulfation
